InterPro Predicted Protein Domain Annotations
Organism: Homo sapiens
Source: Harmonizome
Protein domains predicted for gene products based on sequence similarity to known domain signatures

POLN, POLQ (DNA polymerase A)
BFSP2 (Phakinin)
RPS5 (Ribosomal protein S7, conserved site)
RTCA (RNA 3'-terminal phosphate cyclase type 1)
CD4 (T cell CD4 receptor C-terminal region)
UPF3A, UPF3B (Regulator of nonsense-mediated decay, UPF3)
SETMAR (Transposase, Tc1-like)
MCEE (Methylmalonyl-CoA epimerase)
GTPBP8 (EngB-type guanine nucleotide-binding (G) domain)
TMPO (Lamina-associated polypeptide 2 alpha)
SOX3 (Transcription factor SOX-3)
GNE (UDP-N-acetylglucosamine 2-epimerase,UDP-hydrolysing)
HMGA1, HMGA2, SRCAP (AT hook-like)
NOLC1 (SRP40, C-terminal)
MTFMT (Methionine tRNA Formyltransferase-like)
GAL (Galanin precursor)
PSME1, PSME2, PSME3 (Proteasome activator pa28, N-terminal domain)
ROCK1, ROCK2 (Rho binding domain)
PABPC1, PABPC1L, PABPC3, PABPC4, PABPC5 (Polyadenylate binding protein, human types 1, 2, 3, 4)
BHMT, BHMT2, MTR (Homocysteine S-methyltransferase)
PAGR1 (PTIP-associated protein 1)
RBFA (Ribosome-binding factor A)
PDE1A, PDE1B, PDE1C (3'5'-cyclic nucleotide phosphodiesterase N-terminal)
COPRS (Coordinator of PRMT5 and differentiation stimulator)
POLR1A (DNA-directed RNA pol I, largest subunit)
ATF6 (cAMP-dependent transcription factor ATF-6 alpha)
EIF1, EIF1B (Eukaryotic translation initiation factor SUI1)
ABRAXAS1, ABRAXAS2 (FAM175 family)
NEU1, NEU2, NEU3, NEU4 (Sialidase family)
FGF1 (Fibroblast growth factor 1)
